Gene set: PMC10238838-mmc4.pdf-126-MAPK14 MAPK14
Species: Homo sapiens
Database: Enrichr library Rummagene kinases
Study: PMC10238838
Set type: gene sets mined from supplementary tables of open-access papers
Resource: https://rummagene.com/

Genes (23):
MAPK3, MAPK8, MAPKAPK2, MARCO, MASP1, MASP2, MAVS, MBL2, MCAM, MEF2C, MEFV, MERTK, MFGE8, MICA, MICB, MIF, MME, MNX1, MPPED1, MR1, MRC1, MS4A1, MS4A2
